Organism: Homo sapiens
Source: Enrichr library BioPlex 2017
Set type: proteins that physically interact with the named protein or belong to its complex
Resource: http://bioplex.hms.harvard.edu/

Genes (48):
EIF2AK3, DCBLD2, BPNT2, EMILIN2, SPECC1, ATF6B, ATP13A2, LRIF1, LTAP1, SAMD1, LINGO1, LTBP1, DAG1, PUS1, ETV3, MICU1, C2CD2L, NEK4, EGFR, PDZD8, SDCBP, CDC6, MAP7, IQCB1, ITPRIP,
CELSR3, ERF, XRCC1, ST7, HIGD2A, MACO1, TMTC2, PCDHB12, TP53I13, LOC100507680, USP30, PEAK1, ST7L, ATF6, BCL2L11, ATP2A3, TTC17, RPL23, VWA1, CBX4, CBX6, FLYWCH2, PCDHB13

Set: PCDHB11
